negative regulation of voltage-gated sodium channel activity (GO:1905151)
Homo sapiens, miEAA, GO Annotations indirect mature

microRNAs (1):
hsa-miR-335-5p
